# U6 2'-O-snRNA methylation

Organism: Rattus norvegicus
Source: Gene Ontology annotations
Aspect: biological process
Evidence codes: IEA electronic annotation; ISO sequence orthology; ISS sequence or structural similarity

The posttranscriptional addition a methyl group to the 2'-oxygen atom of a nucleotide residue in an U6 snRNA molecule.

Genes annotated directly (1):
- Larp7 (La ribonucleoprotein 7, transcriptional regulator): involved in, ISS; IEA; ISO

Identifier: GO:1990438
Parent terms: is a snRNA 2'-O-methylation
